Organism: Homo sapiens
Source: miEAA, miRPathDB GO Biological process mature

microRNAs (2):
hsa-miR-30a-5p hsa-miR-224-5p

microRNA set: negative regulation of plasminogen activation
